GOBP_REGULATION_OF_NATURAL_KILLER_CELL_ACTIVATION
Homo sapiens, MSigDB 2026.2.Hs, GO biological process

regulation of natural killer cell activation

Exact source: GO:0032814

Members (36):
- MIR130A (microRNA 130a)
- DDA1 (DET1 and DDB1 associated 1)
- MICA (MHC class I polypeptide-related sequence A)
- RBX1 (ring-box 1)
- IL12A (interleukin 12A)
- IL12RB2 (interleukin 12 receptor subunit beta 2)
- DDB1 (damage specific DNA binding protein 1)
- RASGRP1 (RAS guanyl releasing protein 1)
- IL18 (interleukin 18)
- AXL (AXL receptor tyrosine kinase)
- PIBF1 (progesterone immunomodulatory binding factor 1)
- CLEC12A (C-type lectin domain family 12 member A)
- PTPN22 (protein tyrosine phosphatase non-receptor type 22)
- FGR (FGR proto-oncogene, Src family tyrosine kinase)
- GAS6 (growth arrest specific 6)
- KLRD1 (killer cell lectin like receptor D1)
- FCGR3A (Fc gamma receptor IIIa)
- IL23R (interleukin 23 receptor)
- KLRC2 (killer cell lectin like receptor C2)
- IL12RB1 (interleukin 12 receptor subunit beta 1)
- HLA-E (major histocompatibility complex, class I, E)
- LEP (leptin)
- FLT3LG (fms related receptor tyrosine kinase 3 ligand)
- PRDM1 (PR/SET domain 1)
- IL12B (interleukin 12B)
- CUL4B (cullin 4B)
- KLRC1 (killer cell lectin like receptor C1)
- IL23A (interleukin 23 subunit alpha)
- CUL4A (cullin 4A)
- ZBTB1 (zinc finger and BTB domain containing 1)
- CLNK (cytokine dependent hematopoietic cell linker)
- KLRC3 (killer cell lectin like receptor C3)
- HAVCR2 (hepatitis A virus cellular receptor 2)
- TYROBP (transmembrane immune signaling adaptor TYROBP)
- ZNF683 (zinc finger protein 683)
- DCAF15 (DDB1 and CUL4 associated factor 15)
